# Nausea

Organism: Homo sapiens
Source: Human Phenotype Ontology gene annotations

A sensation of unease in the stomach together with an urge to vomit.

Genes with this phenotype in their diseases (102):
- ALAD (aminolevulinate dehydratase): Porphyria due to ALA dehydratase deficiency (ORPHA:100924, occasional)
- ALDOB (aldolase, fructose-bisphosphate B): hereditary fructose intolerance (OMIM:229600); Hereditary fructose intolerance (ORPHA:469, frequent)
- ASXL1 (ASXL transcriptional regulator 1): Systemic mastocytosis with associated hematologic neoplasm (ORPHA:98849, occasional)
- ATP1A2 (ATPase Na+/K+ transporting subunit alpha 2): migraine, familial hemiplegic, 2 (OMIM:602481, 8/8)
- CACNA1D (calcium voltage-gated channel subunit alpha1 D): Primary hyperaldosteronism-seizures-neurological abnormalities syndrome (ORPHA:369929, occasional)
- CD46 (CD46 molecule): HELLP syndrome (ORPHA:244242, occasional)
- CDKN1B (cyclin dependent kinase inhibitor 1B): Multiple endocrine neoplasia type 1 (ORPHA:652, occasional)
- CDKN2B (cyclin dependent kinase inhibitor 2B): Multiple endocrine neoplasia type 1 (ORPHA:652, occasional)
- CFH (complement factor H): HELLP syndrome (ORPHA:244242, occasional)
- CFI (complement factor I): HELLP syndrome (ORPHA:244242, occasional)
- CLCN2 (chloride voltage-gated channel 2): Familial hyperaldosteronism type II (ORPHA:404, occasional)
- COL1A1 (collagen type I alpha 1 chain): Classical Ehlers-Danlos syndrome (ORPHA:287, frequent)
- COL5A1 (collagen type V alpha 1 chain): Classical Ehlers-Danlos syndrome (ORPHA:287, frequent)
- COL5A2 (collagen type V alpha 2 chain): Classical Ehlers-Danlos syndrome (ORPHA:287, frequent)
- CPOX (coproporphyrinogen oxidase): Hereditary coproporphyria (ORPHA:79273, frequent)
- CTRC (chymotrypsin C): Tropical pancreatitis (ORPHA:103918, frequent)
- CYP11B1 (cytochrome P450 family 11 subfamily B member 1): Familial hyperaldosteronism type I (ORPHA:403, occasional)
- CYP11B2 (cytochrome P450 family 11 subfamily B member 2): Familial hyperaldosteronism type I (ORPHA:403, occasional)
- DLST (dihydrolipoamide S-succinyltransferase): Hereditary pheochromocytoma-paraganglioma (ORPHA:29072, frequent)
- DNAJC6 (DnaJ heat shock protein family (Hsp40) member C6): Young-onset Parkinson disease (ORPHA:2828, occasional)
- DNMT3A (DNA methyltransferase 3 alpha): Sporadic pheochromocytoma/secreting paraganglioma (ORPHA:276621, frequent)
- EDNRA (endothelin receptor type A): migraine (OMIM:157300)
- EPAS1 (endothelial PAS domain protein 1): Sporadic pheochromocytoma/secreting paraganglioma (ORPHA:276621, frequent)
- ESR1 (estrogen receptor 1): migraine (OMIM:157300)
- ETFA (electron transfer flavoprotein subunit alpha): multiple acyl-CoA dehydrogenase deficiency (OMIM:231680)
- ETFB (electron transfer flavoprotein subunit beta): multiple acyl-CoA dehydrogenase deficiency (OMIM:231680)
- ETFDH (electron transfer flavoprotein dehydrogenase): multiple acyl-CoA dehydrogenase deficiency (OMIM:231680)
- EXT2 (exostosin glycosyltransferase 2): Seizures-scoliosis-macrocephaly syndrome (ORPHA:466926, frequent)
- FAS (Fas cell surface death receptor): Vogt-Koyanagi-Harada disease (ORPHA:3437, occasional)
- FH (fumarate hydratase): Hereditary pheochromocytoma-paraganglioma (ORPHA:29072, frequent)
- FSHR (follicle stimulating hormone receptor): ovarian hyperstimulation syndrome (OMIM:608115); Ovarian hyperstimulation syndrome (ORPHA:64739, very frequent)
- GK (glycerol kinase): inborn glycerol kinase deficiency (OMIM:307030, 1/1)
- GLA (galactosidase alpha): Fabry disease (OMIM:301500)
- HELLPAR (HELLP associated long non-coding RNA): HELLP syndrome (ORPHA:244242, occasional)
- HLA-DRB1 (major histocompatibility complex, class II, DR beta 1): Vogt-Koyanagi-Harada disease (ORPHA:3437, occasional)
- HMBS (hydroxymethylbilane synthase): acute intermittent porphyria (autosomal dominant) (OMIM:176000)
- HPGD (15-hydroxyprostaglandin dehydrogenase): Pachydermoperiostosis (ORPHA:2796, frequent)
- HTRA2 (HtrA serine peptidase 2): Young-onset Parkinson disease (ORPHA:2828, occasional)
- IL18BP (interleukin 18 binding protein): hepatitis, fulminant viral, susceptibility to (OMIM:618549, 1/1)
- ITPR3 (inositol 1,4,5-trisphosphate receptor type 3): immunodeficiency 133 (OMIM:621254, 1/1)
- KCNA1 (potassium voltage-gated channel subfamily A member 1): Episodic ataxia type 1 (ORPHA:37612, frequent)
- KCNJ5 (potassium inwardly rectifying channel subfamily J member 5): Familial hyperaldosteronism type III (ORPHA:251274, occasional)
- KCNQ2 (potassium voltage-gated channel subfamily Q member 2): Self-limited neonatal/infantile epilepsy (ORPHA:140927, occasional)
- KIF1B (kinesin family member 1B): Hereditary pheochromocytoma-paraganglioma (ORPHA:29072, frequent)
- KIT (KIT proto-oncogene, receptor tyrosine kinase): Systemic mastocytosis with associated hematologic neoplasm (ORPHA:98849, occasional); Cutaneous mastocytoma (ORPHA:79455, occasional)
- LIG3 (DNA ligase 3): Mitochondrial neurogastrointestinal encephalomyopathy (ORPHA:298, very frequent)
- LPL (lipoprotein lipase): familial lipoprotein lipase deficiency (OMIM:238600)
- LRRK2 (leucine rich repeat kinase 2): Young-onset Parkinson disease (ORPHA:2828, occasional)
- MAX (MYC associated transcriptional regulator X): Hereditary pheochromocytoma-paraganglioma (ORPHA:29072, frequent)
- MDH2 (malate dehydrogenase 2): Hereditary pheochromocytoma-paraganglioma (ORPHA:29072, frequent)
- MEN1 (menin 1): Multiple endocrine neoplasia type 1 (ORPHA:652, occasional)
- MGME1 (mitochondrial genome maintenance exonuclease 1): mitochondrial DNA depletion syndrome 11 (OMIM:615084, occasional); Progressive external ophthalmoplegia-myopathy-emaciation syndrome (ORPHA:352447, frequent)
- NAGS (N-acetylglutamate synthase): Hyperammonemia due to N-acetylglutamate synthase deficiency (ORPHA:927, frequent)
- NF1 (neurofibromin 1): Hereditary pheochromocytoma-paraganglioma (ORPHA:29072, frequent)
- NPPA (natriuretic peptide A): Isolated atrial standstill (ORPHA:1344, occasional)
- NR0B1 (nuclear receptor subfamily 0 group B member 1): X-linked adrenal hypoplasia congenita (ORPHA:95702, frequent)
- OXCT1 (3-oxoacid CoA-transferase 1): Succinyl-CoA:3-oxoacid CoA transferase deficiency (ORPHA:832, occasional)
- PARK7 (Parkinsonism associated deglycase): Young-onset Parkinson disease (ORPHA:2828, occasional)
- PHKA2 (phosphorylase kinase regulatory subunit alpha 2): Glycogen storage disease due to liver phosphorylase kinase deficiency (ORPHA:264580, very rare)
- PHKB (phosphorylase kinase regulatory subunit beta): Glycogen storage disease due to liver and muscle phosphorylase kinase deficiency (ORPHA:79240, very rare)
- PHKG2 (phosphorylase kinase catalytic subunit gamma 2): Glycogen storage disease due to liver phosphorylase kinase deficiency (ORPHA:264580, very rare)
- PINK1 (PTEN induced kinase 1): Young-onset Parkinson disease (ORPHA:2828, occasional)
- PKHD1 (PKHD1 ciliary IPT domain containing fibrocystin/polyductin): Caroli disease (ORPHA:53035, occasional)
- PODXL (podocalyxin like): Young-onset Parkinson disease (ORPHA:2828, occasional)
- POLG (DNA polymerase gamma, catalytic subunit): Mitochondrial neurogastrointestinal encephalomyopathy (ORPHA:298, very frequent)
- PPOX (protoporphyrinogen oxidase): Variegate porphyria (ORPHA:79473, occasional)
- PRKN (parkin RBR E3 ubiquitin protein ligase): Young-onset Parkinson disease (ORPHA:2828, occasional)
- PTPN22 (protein tyrosine phosphatase non-receptor type 22): Vogt-Koyanagi-Harada disease (ORPHA:3437, occasional)
- RET (ret proto-oncogene): Sporadic pheochromocytoma/secreting paraganglioma (ORPHA:276621, frequent); Hereditary pheochromocytoma-paraganglioma (ORPHA:29072, frequent)
- RRM1 (ribonucleotide reductase catalytic subunit M1): progressive external ophthalmoplegia with mitochondrial dna deletions, autosomal recessive 6 (OMIM:620647, 2/5)
- RRM2B (ribonucleotide reductase regulatory TP53 inducible subunit M2B): Mitochondrial neurogastrointestinal encephalomyopathy (ORPHA:298, very frequent)
- RYR1 (ryanodine receptor 1): Exercise-induced malignant hyperthermia (ORPHA:466650, frequent)
- SAA1 (serum amyloid A1): AA amyloidosis (ORPHA:85445, frequent)
- SCN2A (sodium voltage-gated channel alpha subunit 2): Self-limited neonatal/infantile epilepsy (ORPHA:140927, occasional)
- SCN5A (sodium voltage-gated channel alpha subunit 5): Isolated atrial standstill (ORPHA:1344, occasional)
- SDHA (succinate dehydrogenase complex flavoprotein subunit A): Hereditary pheochromocytoma-paraganglioma (ORPHA:29072, frequent)
- SDHAF2 (succinate dehydrogenase complex assembly factor 2): Hereditary pheochromocytoma-paraganglioma (ORPHA:29072, frequent)
- SDHB (succinate dehydrogenase complex iron sulfur subunit B): Sporadic pheochromocytoma/secreting paraganglioma (ORPHA:276621, frequent); Hereditary pheochromocytoma-paraganglioma (ORPHA:29072, frequent)
- SDHC (succinate dehydrogenase complex subunit C): Hereditary pheochromocytoma-paraganglioma (ORPHA:29072, frequent)
- SDHD (succinate dehydrogenase complex subunit D): Sporadic pheochromocytoma/secreting paraganglioma (ORPHA:276621, frequent); Hereditary pheochromocytoma-paraganglioma (ORPHA:29072, frequent)
- SERPING1 (serpin family G member 1): Hereditary angioedema type 1 (ORPHA:100050, frequent)
- SI (sucrase-isomaltase): Congenital sucrase-isomaltase deficiency (ORPHA:35122, frequent)
- SLC1A3 (solute carrier family 1 member 3): episodic ataxia type 6 (OMIM:612656)
- SLC22A12 (solute carrier family 22 member 12): Hereditary renal hypouricemia (ORPHA:94088, occasional)
- SLC25A11 (solute carrier family 25 member 11): Hereditary pheochromocytoma-paraganglioma (ORPHA:29072, frequent)
- SLC2A9 (solute carrier family 2 member 9): Hereditary renal hypouricemia (ORPHA:94088, occasional)
- SLC7A7 (solute carrier family 7 member 7): lysinuric protein intolerance (OMIM:222700)
- SLCO2A1 (solute carrier organic anion transporter family member 2A1): Pachydermoperiostosis (ORPHA:2796, frequent)
- SNCA (synuclein alpha): Young-onset Parkinson disease (ORPHA:2828, occasional)
- SPINK1 (serine peptidase inhibitor Kazal type 1): Tropical pancreatitis (ORPHA:103918, frequent)
- SRSF2 (serine and arginine rich splicing factor 2): Systemic mastocytosis with associated hematologic neoplasm (ORPHA:98849, occasional)
- STAT3 (signal transducer and activator of transcription 3): hyper-IgE recurrent infection syndrome 1, autosomal dominant (OMIM:147060, 13/70)
- SYNJ1 (synaptojanin 1): Young-onset Parkinson disease (ORPHA:2828, occasional)
- TET2 (tet methylcytosine dioxygenase 2): Systemic mastocytosis with associated hematologic neoplasm (ORPHA:98849, occasional)
- TMEM127 (transmembrane protein 127): Hereditary pheochromocytoma-paraganglioma (ORPHA:29072, frequent)
- TNF (tumor necrosis factor): migraine (OMIM:157300)
- TP53 (tumor protein p53): choroid plexus papilloma (OMIM:260500)
- TRANK1 (tetratricopeptide repeat and ankyrin repeat containing 1): Kleine-Levin syndrome (ORPHA:33543, occasional)
- TYMP (thymidine phosphorylase): Mitochondrial neurogastrointestinal encephalomyopathy (ORPHA:298, very frequent)
- UCHL1 (ubiquitin C-terminal hydrolase L1): Young-onset Parkinson disease (ORPHA:2828, occasional)
- VHL (von Hippel-Lindau tumor suppressor): Sporadic pheochromocytoma/secreting paraganglioma (ORPHA:276621, frequent); Hereditary pheochromocytoma-paraganglioma (ORPHA:29072, frequent)
- VPS13C (vacuolar protein sorting 13 homolog C): Young-onset Parkinson disease (ORPHA:2828, occasional)

Identifier: HP:0002018
Parent terms: is a Nausea and vomiting
